# GOBP_NEGATIVE_REGULATION_OF_MAP_KINASE_ACTIVITY

Organism: Homo sapiens
Source: MSigDB 2026.2.Hs, GO biological process

negative regulation of MAP kinase activity

Members (19):
- HIPK3 (homeodomain interacting protein kinase 3)
- DNAJA1 (DnaJ heat shock protein family (Hsp40) member A1)
- NPPA (natriuretic peptide A)
- PAQR3 (progestin and adipoQ receptor family member 3)
- DUSP7 (dual specificity phosphatase 7)
- PTPRJ (protein tyrosine phosphatase receptor type J)
- ADIPOQ (adiponectin, C1Q and collagen domain containing)
- CD300A (CD300a molecule)
- PTPN22 (protein tyrosine phosphatase non-receptor type 22)
- CDK5RAP3 (CDK5 regulatory subunit associated protein 3)
- PTPN1 (protein tyrosine phosphatase non-receptor type 1)
- STK38 (serine/threonine kinase 38)
- PDCD4 (programmed cell death 4)
- MAPK8IP1 (mitogen-activated protein kinase 8 interacting protein 1)
- AIDA (axin interactor, dorsalization associated)
- LYN (LYN proto-oncogene, Src family tyrosine kinase)
- RGS14 (regulator of G protein signaling 14)
- AGT (angiotensinogen)
- DEFB114 (defensin beta 114)

Exact source: GO:0043407
